microRNA set: positive regulation of calcium ion transmembrane transport via high voltage-gated calcium channel (GO:1904879)
Species: Mus musculus
Database: miEAA, GO Annotations indirect mature

microRNAs (6):
- mmu-miR-15a-5p
- mmu-miR-410-3p
- mmu-miR-153-3p
- mmu-miR-669f-3p
- mmu-miR-344e-3p
- mmu-miR-344d-3p
